Relations of Homo sapiens SLC38A4 in curated interaction databases, through Pathway Commons

SLC38A4 interacts with GJA8 (IntAct/BioGRID) [PMID 32296183]; HNF4A (BIND) [PMID 14988562]; MTDH (BioGRID) [PMID 22199357].